BAT3 complex binding
Mus musculus, Gene Ontology annotations

Binding to a BAT3 complex.

Identifier: GO:1904288
Synonyms: Bag6 complex binding; BAG6-UBL4A-TRC35 complex binding
Parent terms: is a protein-containing complex binding
Aspect: molecular function
Evidence codes: IEA electronic annotation; ISO sequence orthology

Genes annotated directly (4):
- Usp13 (ubiquitin specific peptidase 13 (isopeptidase T-3)): enables, ISO
- Sgta (small glutamine-rich tetratricopeptide repeat (TPR)-containing, alpha): enables, IEA; ISO
- Amfr (autocrine motility factor receptor): enables, IEA; ISO
- Vcp (valosin containing protein): enables, IEA; ISO
